Organism: Homo sapiens
Source: miEAA, NPInter mature

microRNAs (98):
hsa-miR-101-3p hsa-miR-10a-3p hsa-miR-10b-3p hsa-miR-1180-3p hsa-miR-1231 hsa-miR-124-3p hsa-miR-1246 hsa-miR-126-3p hsa-miR-129-2-3p hsa-miR-1301-3p hsa-miR-1323 hsa-miR-139-3p hsa-miR-142-3p hsa-miR-143-3p hsa-miR-15a-3p hsa-miR-15b-3p hsa-miR-16-1-3p hsa-miR-17-3p hsa-miR-191-3p hsa-miR-195-3p hsa-miR-199a-3p hsa-miR-199b-3p hsa-miR-19a-3p hsa-miR-19b-1-5p hsa-miR-19b-2-5p
hsa-miR-2053 hsa-miR-2113 hsa-miR-217-5p hsa-miR-24-2-5p hsa-miR-302a-3p hsa-miR-3127-5p hsa-miR-3133 hsa-miR-3136-5p hsa-miR-3140-3p hsa-miR-3153 hsa-miR-3163 hsa-miR-3179 hsa-miR-339-3p hsa-miR-370-3p hsa-miR-376a-5p hsa-miR-381-3p hsa-miR-424-3p hsa-miR-4270 hsa-miR-4275 hsa-miR-4277 hsa-miR-4288 hsa-miR-4302 hsa-miR-4303 hsa-miR-450b-3p hsa-miR-454-3p
hsa-miR-490-3p hsa-miR-497-3p hsa-miR-499a-3p hsa-miR-503-5p hsa-miR-507 hsa-miR-509-3-5p hsa-miR-509-3p hsa-miR-511-5p hsa-miR-513a-3p hsa-miR-542-3p hsa-miR-545-3p hsa-miR-548a-3p hsa-miR-548a-5p hsa-miR-548b-3p hsa-miR-548c-3p hsa-miR-548d-3p hsa-miR-548e-3p hsa-miR-548f-3p hsa-miR-548h-5p hsa-miR-548i hsa-miR-548j-5p hsa-miR-548n hsa-miR-548o-3p hsa-miR-548t-5p hsa-miR-548u
hsa-miR-548w hsa-miR-548x-3p hsa-miR-551b-3p hsa-miR-557 hsa-miR-559 hsa-miR-561-3p hsa-miR-577 hsa-miR-579-3p hsa-miR-582-3p hsa-miR-586 hsa-miR-592 hsa-miR-595 hsa-miR-597-5p hsa-miR-616-3p hsa-miR-622 hsa-miR-625-3p hsa-miR-632 hsa-miR-646 hsa-miR-654-3p hsa-miR-671-3p hsa-miR-6838-5p hsa-miR-758-3p hsa-miR-935

microRNA set: USP25
